Organism: Homo sapiens
Source: Harmonizome dataset CTD Gene-Disease Associations
Set type: disease
Association: gene-disease associations by manual literature curation
Measurement: association by literature curation

Genes (14):
- RELB (RELB proto-oncogene, NF-kB subunit)
- IL11RA (interleukin 11 receptor subunit alpha)
- REL (REL proto-oncogene, NF-kB subunit)
- IL6R (interleukin 6 receptor)
- JUN (Jun proto-oncogene, AP-1 transcription factor subunit)
- TNF (tumor necrosis factor)
- IL10 (interleukin 10)
- IL1B (interleukin 1 beta)
- IL1A (interleukin 1 alpha)
- FOS (Fos proto-oncogene, AP-1 transcription factor subunit)
- NFKB2 (nuclear factor kappa B subunit 2)
- NFKB1 (nuclear factor kappa B subunit 1)
- RELA (RELA proto-oncogene, NF-kB subunit)
- IL6 (interleukin 6)

Gene set: Heat Stroke
Link: http://ctdbase.org/detail.go?type=disease&acc=MESH:D018883
